Organism: Homo sapiens
Source: Harmonizome dataset PFOCR Pathway Figure Associations 2023
Set type: pathway

Genes (13):
- CDA (cytidine deaminase)
- PDHB (pyruvate dehydrogenase E1 subunit beta)
- TKT (transketolase)
- PDC (phosducin)
- SUCO (SUN domain containing ossification factor)
- SDHB (succinate dehydrogenase complex iron sulfur subunit B)
- GALM (galactose mutarotase)
- GLA (galactosidase alpha)
- ADA (adenosine deaminase)
- PAM (peptidylglycine alpha-amidating monooxygenase)
- SDHC (succinate dehydrogenase complex subunit C)
- GAPT (GRB2 binding adaptor protein, transmembrane)
- SDHA (succinate dehydrogenase complex flavoprotein subunit A)

Set: PMC2566006__F2a
A Defect in Menadione Biosynthesis Induces Global Changes in Gene Expression in Staphylococcus aureus . (Pathway Figure Optical Character Recognition, )
Study: PMC2566006
Link: https://pfocr.wikipathways.org/figures/PMC2566006__F2a.html
